PMC9133742-Table1.XLSX-sva-down
Homo sapiens, Enrichr library Rummagene signatures

Study: PMC9133742
Set type: gene sets mined from supplementary tables of open-access papers
Resource: https://rummagene.com/

Labelled down (352):
RAVER1, CCL11, CHPF2, TLCD1, THBS1, GGT7, IL17RB, TNR, PCDHGA8, TMEM165, MYSM1, ALKBH3, AKIRIN1, KLHL41, CLCF1, YKT6, FOXD1, TRPV4, SPATA13, TRPM5, PAOX, BHLHE40, TNC, CEACAM19, LTF,
SH3BGRL3, HMOX2, MIA3, SERPINA1, TOGARAM2, NR4A1, BUB1B, ITGA5, SLC37A4, ZBTB42, SOCS3, HCN4, PRX, LTB4R, STRN, SEMA4B, KLHL40, LRRC14, SLCO4A1, UBXN6, SLC5A6, MAFF, LDLR, MYL7, MCEMP1,
RAD9B, THBD, CCL13, ASRGL1, FBXO24, GPR4, ADAM32, HS6ST1, CNN1, OVOL3, LMCD1, FLNC, MYOT, CAB39L, TRABD, DDX39A, IZUMO1, GNPNAT1, DGKD, RNF141, KLHDC8B, KLRG2, RDH10, UGCG, TSHR,
ULBP1, SLMAP, MAP2K1, TAOK1, SLC2A3, OSBPL10, TEX29, PCSK1, RPLP2, FAM167B, MTFP1, RAMP1, TNFRSF11B, CENPN, TOR1A, TEAD4, SPATA2L, ATF4, IER3, MACF1, PLP2, SH3GL1, N4BP2L2, CENPV, PLA2G2A,
STEAP3, CH25H, TMEM70, RHOC, PLEC, PDLIM4, FAM20C, EMILIN1, SLC2A6, PDE10A, ELF3, XIRP1, ZDHHC9, HAUS2, LAD1, PLAU, P2RY2, HAS1, TMEM143, KCNH4, CHRDL2, UHRF1, SPPL2A, RNASE2, RNASE3,
CPA5, PHKG2, MRGPRF, MICALL1, BYSL, GRB14, HUNK, CEBPE, MT-ND6, NGFR, G0S2, GNMT, HINFP, DOHH, PIGG, TMEM220, HNRNPAB, CLEC5A, EVX1, TUBB6, IL17A, CEMIP2, NR4A2, SEMA3F, INTS5,
IL4, FAAH, SLC4A2, NSG1, RHBDF2, NAMPT, SPATS2, HSD3B7, CAMSAP3, KDM4C, SEC61A1, TREM1, SAFB2, IL6, C5AR1, SLC22A4, RIT2, PDPN, NME1, VASN, MELK, HIC1, CRYAA, LCN6, XIRP2,
GFPT2, TUBB2A, ZNF276, P2RX5, CDCA2, SERPINA3, RPS6KB2, XRCC4, VMP1, FADS3, FCGBP, MARCKSL1, TRIM47, DPP3, SLCO5A1, KCNK3, JUNB, SELE, ANKRD13A, ARL4A, CAMKMT, MID1IP1, ZNF598, ZHX2, CHAC2,
TBC1D2, ATP1A1, ZNF579, ZNF865, TMSB4X, TUBB4B, ALDH16A1, PCDH9, FOSL1, DNAJA4, PCCB, MEF2D, SNRPB, FBXO41, TMEM190, APOL1, NUDT4, TUBB, VTI1A, SMARCA1, SERPINH1, EDN2, ANGPT2, TACR1, CDKN2D,
PLPP2, BSDC1, APOBEC2, CREM, SMTNL2, ETNPPL, SLC25A19, TAPT1, MIIP, TIMP1, CCL8, APOL2, ZNF710, S100A3, E2F8, SLC7A5, LIPG, RBM6, CCDC91, TMEM250, KLHL25, ICAM1, PTX3, MAP3K9, PNP,
ADGRE2, NGLY1, PYCR1, PLIN2, ITPKA, LDHC, PPP1R14B, CDC7, SAMSN1, SLC30A4, TLR2, SLC2A14, SLC25A25, TKT, DYDC2, ULBP3, LDHA, PLEKHO1, DRC9, CCR1, ATP13A2, ATP1B3, ENO1, A4GALT, S100A9,
DACH2, S100A8, MAP3K20, KPNA2, TNFAIP6, SLC26A2, GTSE1, RARRES1, SETDB2, CD14, NOL6, GPR87, TRIM25, PES1, SEMG1, APOH, TFRC, PAFAH1B2, SELENOS, SPHK1, MEDAG, TMEM158, PMM2, TREML1, IL33R,
GNB3, ADAMTS1, TRDN, LARP6, KANK2, TRNAU1AP, NR2F6, NDUFS4, KLHL17, MIDN, BARD1, ULBP2, SBF1, MAPK8IP3, LIF, TUBA1C, OCIAD2, RRP12, CDC42EP3, STAT3, ADAMTS9, SEMG2, RELB, SLC39A7, TNFRSF1A,
ITFG2, LPCAT3, GALR2, GPSM2, IKBIP, RRAD, TP53I11, SPC24, CDS1, MYH6, CCL2, S1PR3, TUBB2B, C1QTNF1, SH3BP2, IL36B, SAT1, ADAMTSL5, ZFP57, CBX2, ITGA3, IQUB, MOG, ABRA, NFKB2,
SERPINB1, ADGRE5
